Organism: Mus musculus
Source: DIANA-TarBase v9

Targets supported by HITS-CLIP (1):
Bysl

microRNA: mmu-miR-770-3p
